# positive regulation of natural killer cell mediated cytotoxicity

Organism: Bos taurus
Source: Gene Ontology annotations
Aspect: biological process
Evidence codes: IBA biological aspect of ancestor; IEA electronic annotation

Any process that activates or increases the frequency, rate or extent of natural killer cell mediated cytotoxicity.

Genes annotated directly (2):
- IL21 (interleukin 21): involved in, IBA; IEA
- RASGRP1 (RAS guanyl releasing protein 1): involved in, IBA; IEA

Genes annotated directly: involved in, IBA (6):
- KLRC1 (killer cell lectin-like receptor subfamily C, member 1)
- KLRD1 (killer cell lectin-like receptor subfamily D, member 1)
- LOC100848575 (killer cell lectin-like receptor subfamily E member 1)
- LOC101905403 (killer cell lectin-like receptor subfamily I member 1)
- LOC513869 (NKG2-A/NKG2-B type II integral membrane protein)
- NKG2C (NKG2C protein)

Genes annotated directly: involved in, IEA (5):
NECTIN2, LAMP1, CD226, AP1G1, KLRK1

Further genes annotated to more specific terms (1):
- IL12B (interleukin 12B)

Identifier: GO:0045954
Synonyms: positive regulation of natural killer cell mediated cell death; positive regulation of natural killer cell mediated cell killing; positive regulation of NK cell mediated cell death; positive regulation of NK cell mediated cell killing; positive regulation of NK cell mediated cytotoxicity; up regulation of natural killer cell mediated cytotoxicity
Parent terms: is a positive regulation of leukocyte mediated cytotoxicity; is a positive regulation of natural killer cell mediated immunity; is a regulation of natural killer cell mediated cytotoxicity
Regulates: positively regulates natural killer cell mediated cytotoxicity
Child terms with annotated genes: positive regulation of natural killer cell mediated cytotoxicity directed against tumor cell target (3); susceptibility to natural killer cell mediated cytotoxicity (1); positive regulation of natural killer cell degranulation (2)
